Organism: Rattus norvegicus
Source: miEAA, GO Annotations indirect mature

microRNAs (3):
rno-miR-351-3p, rno-miR-146a-5p, rno-miR-203a-3p

microRNA set: positive regulation of interleukin-2 production (GO:0032743)
